# age

Organism: Homo sapiens
Source: Harmonizome dataset GeneRIF Biological Term Annotations
Set type: biological term
Association: gene-biological term associations from literature-supported statements describing functions of genes
Measurement: association by literature curation

A temporal measurement of the time period elapsed since an identifiable point in the life cycle of an organism. If a developmental stage is specified, the identifiable point would be the beginning of that stage. Otherwise the identifiable point must be specified such as planting (e.g. 3 days post planting). (Experimental Factor Ontology, EFO_0000246)

Genes (957):
A2M, ABCA1, ABCA4, ABCA5, ABCB1, ABCB4, ABCC1, ABCC5, ABCC8, ABCD1, ABCG2, ABCG5, ABCG8, ABHD6, ABL1, ACAN, ACE, ACKR1, ACKR5, ACP1, ACTN3, ADA, ADAM12, ADAMTS13, ADD1,
ADH1B, ADH1C, ADH7, ADIPOQ, ADM, ADORA2A, ADRA2B, ADRB1, ADRB3, AFP, AGER, AGT, AGTR1, AGTR2, AHR, AHSG, AICDA, AIFM3, AIRE, AK1, AKAP10, AKR1B1, ALDH2, ALDH5A1, ALK,
ALOX12, ALPL, ALPP, AMH, AMHR2, ANGPT1, ANGPT2, ANGPTL6, ANKK1, ANXA2, APBB1, APBB2, APC, APLN, APLNR, APOA1, APOA5, APOB, APOD, APOE, APOL1, APP, AQP3, AQP4, AR,
ARMS2, ARNT, ASIP, ASXL1, ATL1, ATM, ATN1, ATOH1, ATP1A3, ATP2A2, ATP5PO, ATP7B, ATRX, ATXN2, ATXN3, AURKA, AVP, AZGP1, B2M, BACE2, BAG3, BAX, BCHE, BCL2, BDNF,
BEST1, BGLAP, BLM, BMAL1, BMP15, BMP2, BMP7, BMPR2, BRAF, BRAP, BRCA1, BRCA2, BRINP3, BSG, BUB1, BUB1B, BUB3, C1QA, C1QC, C2, C3, C4B, C9orf72, CA9, CALCA,
CALCRL, CALHM1, CALR, CAMK1, CAMP, CANT1, CAPN10, CAPN3, CASP1, CASP3, CASP8, CCK, CCKAR, CCKBR, CCL17, CCL2, CCL5, CCN2, CCND1, CCND3, CCR2, CCR5, CD14, CD24, CD247,
CD248, CD27, CD36, CD38, CD40LG, CD5, CD55, CD59, CD68, CD72, CD79B, CDH1, CDH5, CDKAL1, CDKL5, CDKN1A, CDKN2A, CDKN2B, CDX2, CEBPA, CENPA, CEP290, CES1, CES2, CETP,
CFB, CFD, CFH, CFI, CFTR, CGB3, CHD5, CHEK2, CHGA, CHI3L1, CHIT1, CHM, CHRM2, CHRNA3, CHRNA4, CHRNA5, CHRNB2, CHRNB4, CHST3, CLCNKA, CLDN18, CLN8, CLU, CNR1, CNR2,
CNTF, CNTFR, CNTNAP2, COCH, COL11A1, COL15A1, COL18A1, COL1A1, COL1A2, COL25A1, COL3A1, COL4A5, COL5A1, COMT, CPB2, CPT1A, CR1, CR2, CRH, CRP, CRX, CRYAA, CRYGD, CST3, CTLA4,
CTSB, CTSL, CX3CR1, CXCL1, CXCL10, CXCL16, CXCL8, CXXC4, CYB5R3, CYBA, CYBB, CYP11A1, CYP11B2, CYP17A1, CYP19A1, CYP1A1, CYP1A2, CYP2A6, CYP2B6, CYP2C18, CYP2C19, CYP2C9, CYP2D6, CYP2E1, CYP2J2,
CYP3A4, CYP3A5, CYP4F2, DAGLA, DAOA, DAOA-AS1, DAPK1, DAZL, DBH, DCHS2, DCN, DEFB4A, DEL10Q26, DFNY1, DIO3, DISC1, DKK1, DMPK, DNM2, DNMT3A, DNMT3B, DPP4, DRD1, DRD2, DRD3,
DRD4, DRD5, DSG1, DTNBP1, DUSP22, DYNC1H1, DYSF, E2F3, EBAG9, EDN1, EDN3, EGFR, EGR1, EIF2AK3, ELAVL4, ELN, ELOVL2, EMILIN1, ENG, ENHO, ENOX2, ENPP1, EPAS1, EPHA2, EPHX1,
EPM2A, EPO, EPX, ERBB2, ERBB4, ERCC2, ERCC4, ERCC6, ESR1, ESR2, ETS1, ETV6, EXOSC3, F11, F2, F3, F5, F7, F8, F9, FABP2, FABP4, FADS1, FANCC, FAS,
FASLG, FBLN5, FBN2, FCER2, FCGR2A, FCGR3A, FCGR3B, FCN3, FDFT1, FGF2, FGF23, FGFR3, FGG, FHIT, FLG, FLT1, FLT3, FLT4, FMO1, FMO3, FMR1, FNDC5, FSHR, FTL, FTO,
FUBP1, FUS, FXN, FYN, GAA, GABRA1, GABRA2, GABRG2, GAD2, GALC, GAPDHS, GATA1, GBA1, GBE1, GC, GCK, GCLC, GDNF, GFAP, GFRA1, GFRA2, GGCX, GGT1, GH1, GH2,
GHR, GHRL, GJB2, GLC1C, GLO1, GLUD1, GNB3, GOT1, GPER1, GPT, GRIA2, GRIK2, GRIN2A, GRIN2B, GRIN3A, GRN, GRPR, GSK3B, GSTA1, GSTM1, GSTO1, GSTO2, GSTP1, GSTT1, GSTT2B,
GYPA, H19, HAMP, HAP1, HAVCR1, HAVCR2, HBA1, HDAC2, HDAC3, HDAC5, HDC, HFE, HGF, HHEX, HIF1A, HILPDA, HLA-A, HLA-B, HLA-C, HLA-DPB1, HLA-DQA1, HLA-DQB1, HLA-DRB1, HLA-DRB4, HLA-G,
HMGCR, HMOX1, HNF1A, HNF1B, HNF4A, HOXB9, HP, HPRT1, HRAS, HRH2, HSD11B1, HSD11B2, HSF1, HSP90AA1, HSPA4, HSPA8, HTR1A, HTR1B, HTR2A, HTT, ICAM1, ID1, IDH1, IDH2, IDS,
IFNA1, IFNAR1, IFNAR2, IFNG, IFNL3, IGF1, IGF1R, IGF2, IGFALS, IGFBP1, IGFBP2, IGFBP3, IGFL1, IKZF1, IL10, IL12B, IL12RB2, IL13, IL15, IL17A, IL17RA, IL18, IL19, IL1A, IL1B,
IL2, IL21, IL22, IL23R, IL2RA, IL3, IL4, IL5, IL6, INHBA, INHBB, INPPL1, INS, INSIG2, INSRR, INVS, IRS1, IRX2, ITGA2B, ITGA4, ITGB1, ITGB3, ITGB7, ITLN1, JAK2,
KCNC1, KCNC2, KCNC3, KCNC4, KCNJ11, KCNJ5, KCNJ8, KCNK3, KCNQ1, KCNQ1OT1, KDR, KIF14, KIF5A, KIR2DL1, KISS1, KIT, KITLG, KL, KLK15, KLK3, KLRG1, KMT2A, KRAS, KRIT1, KRT16,
KRT6B, LBP, LCAT, LCN2, LCT, LDLR, LEP, LEPQTL1, LEPR, LGALS3, LHCGR, LILRB1, LILRB2, LILRB4, LIN28B, LIPC, LMAN1, LMNA, LOX, LPL, LRG1, LRPAP1, LRRK2, LTA, LTBP4,
MAOA, MAP2, MAP2K4, MAP2K6, MAP3K5, MAP4K4, MAPK1, MAPT, MASP1, MASP2, MBL2, MC4R, MDM2, MDM4, MECP2, MET, MFN2, MICA, MIF, MIR122, MIR124-2, MIR124-3, MIR137, MIR146A, MIR181A2,
MIR181C, MIR18A, MIR196A2, MIR21, MIR31, MIR663A, MIR9-3, MKI67, MLH1, MMP1, MMP2, MMP3, MMP8, MMP9, MPO, MSH2, MSH3, MSH6, MSRB3, MSTN, MSX1, MT-ND1, MTHFR, MTNR1A, MTOR,
MTR, MUC1, MUC15, MX1, MYBPC3, MYC, MYD88, MYH1, MYH2, MYH7, MYH9, MYLIP, MYO7A, MYOC, MYOD1, MYP11, NAMPT, NANOG, NAT2, NCAM1, NCF4, NDRG2, NDUFB11, NDUFV1, NEFL,
NEWENTRY, NF2, NFIX, NFKB1, NFKBIA, NHLRC1, NINJ2, NLRP3, NME1, NOB1, NOD1, NOD2, NODAL, NOS1, NOS2, NOS3, NOTCH4, NPC1, NPHP3, NPHS1, NPM1, NPPA, NPPB, NPY, NPY2R,
NQO1, NR0B1, NR1H3, NR3C1, NR4A2, NRAS, NRG1, NRG3, NRIP1, NRL, NRXN3, NTN1, NTRK2, NUCB2, NUMA1, OGG1, OLR1, OPRM1, P2RX7, PABPN1, PADI2, PANK2, PAPPA, PARK3, PARK7,
PARP1, PAX2, PAX4, PCA3, PCMTD1, PCNA, PDGFRA, PDPN, PDX1, PECAM1, PER2, PER3, PGF, PGR, PHF2, PHF6, PICALM, PIK3CA, PIN1, PIP5K1C, PITX3, PKD1, PKD2, PKP2, PLA2G4A,
PLA2G7, PLAGL1, PLAT, PLEKHA7, PLIN2, PLS3, PMP22, PMS2, PNPLA3, POLG, PON1, PON2, POU5F1, PPARA, PPARD, PPARG, PPARGC1A, PPP1R1B, PPY, PRDM16, PRKCA, PRKN, PRL, PRNP, PROC,
PROCR, PROM1, PROP1, PROS1, PROZ, PRPH2, PRRT2, PSD, PSEN1, PSEN2, PSG1, PTCH1, PTEN, PTGIS, PTGS2, PTH, PTH1R, PTP4A3, PTPN1, PTPN11, PTPN2, PTPN22, PTPRC, PTPRN, PTTG1,
PTX3, RAMP2, RAMP3, RAPGEF2, RASSF1, RB1, RBP4, RECK, RELA, RELN, RET, RETN, RHD, RLN1, RLS4, RNASE3, RNASEL, RNF213, RNLS, ROBO1, ROCK2, RS1, RSPH9, RUNX1, RUNX3,
RXRA, S100A13, S100A5, S100A8, S100A9, S100B, SAA1, SACS, SCARB1, SCN1A, SCN2A, SCN9A, SCO2, SDC1, SDCCAG8, SDHB, SEL1L, SELENOP, SELP, SERP1, SERPINA1, SERPINA12, SERPINE1, SERPINF1, SF3B1,
SFRP2, SFRP4, SFRP5, SFTPB, SFTPC, SFTPD, SHBG, SHC1, SIRT1, SIRT2, SIRT3, SKP1, SLC11A1, SLC22A4, SLC2A14, SLC2A9, SLC30A8, SLC39A2, SLC39A4, SLC46A2, SLC6A3, SLC6A4, SLC8A1, SMAD2, SMARCB1,
SMN2, SNCA, SOD1, SOD2, SORT1, SOST, SOX10, SOX9, SPARC, SPAST, SPI1, SPINK1, SPOCK1, SPP1, SPRED1, SPRY4, SPTAN1, SQSTM1, SRF, ST18, STAT3, STAT4, SUFU, SYP, TAC3,
TACC2, TACR1, TARDBP, TBP, TCERG1, TCF3, TCF4, TCF7L2, TEK, TERT, TET1, TF, TFF3, TFR2, TFRC, TGFB1, TGFB2, TGFB3, TGFBR2, TGFBR3, TH, THAP1, THBD, THBS1, THRB,
TIMP1, TLR1, TLR2, TLR3, TLR4, TLR6, TLR9, TMCO1, TMEM127, TMEM18, TMEM43, TMPRSS6, TMSB4X, TNC, TNF, TNFRSF10A, TNFRSF11A, TNFRSF11B, TNFRSF1A, TNFRSF1B, TNFSF10, TNFSF11, TNFSF12, TNFSF13B, TNFSF14,
TNFSF4, TNNT2, TOMM40, TOP2A, TOR1A, TOX3, TP53, TP73, TPH1, TPH2, TRG, TRIM21, TRPV4, TSHR, TTR, TUBB3, TUBG1, TYMS, UBQLN1, UCHL1, UCP1, UCP2, UCP3, UGT1A1, UGT1A4,
UGT1A7, UGT1A9, UGT2B10, UNC93B1, USP24, USP3, USP40, UTRN, UTS2, VCAM1, VCP, VDR, VEGFA, VIP, VKORC1, VWF, WFDC2, WIF1, WNK1, WNT16, WNT5A, WRN, WWC1, XBP1, XDH,
XPA, XPC, XRCC1, XRCC5, XRCC6, ZMPSTE24, ZMYND10
